Respiratory system_CT1_neutrophil
Homo sapiens, Harmonizome dataset HuBMAP ASCT+B Annotations

Link: http://purl.obolibrary.org/obo/CL_0000775
Set type: cell type
Association: gene-cell type associations from curated genetic association studies
Measurement: association by various assays and literature curation

Genes (9):
- C1orf162 (chromosome 1 open reading frame 162)
- CD53 (CD53 molecule)
- CLEC7A (C-type lectin domain containing 7A)
- CORO1A (coronin 1A)
- CSF3R (colony stimulating factor 3 receptor)
- FCER1G (Fc epsilon receptor Ig)
- FCGR3B (Fc gamma receptor IIIb)
- FUT4 (fucosyltransferase 4)
- PTPRC (protein tyrosine phosphatase receptor type C)
